Cell type: club epithelia, prostate
Species: Homo sapiens
Database: Human Reference Atlas ASCT+B tables
Located in: prostatic urethra
Organ: prostate
References: doi:10.1002/path.5751

Gene markers (3):
- FCGBP (Fc gamma binding protein)
- PIGR (polymeric immunoglobulin receptor)
- SCGB3A1 (secretoglobin family 3A member 1)
